Organism: Rattus norvegicus
Source: DrugCentral

Targets (4):
- Oprk1 (opioid receptor, kappa 1): pEC50 9; gpcr
- Sigmar1 (sigma non-opioid intracellular receptor 1): pEC50 9; gpcr
- Oprd1 (opioid receptor, delta 1): pEC50 9; gpcr
- Oprm1 (opioid receptor, mu 1): pEC50 9; gpcr

Compound: hydromorphone
